Organism: Rattus norvegicus
Source: Rat Genome Database, Mammalian Phenotype annotations

Genes whose perturbation gives this phenotype (1):
- Lpar1 (lysophosphatidic acid receptor 1): PMID:20531371

Further genes annotated to more specific terms (1):
Cftr

Phenotype: abnormal craniofacial development
anomaly in the process of forming the face and/or cranium
Identifier: MP:0003935
Parent terms: is a abnormal craniofacial morphology
Child terms with annotated genes: abnormal tooth development (1)
